phosphatidylinositol kinase activity (GO:0052742)
Homo sapiens, miEAA, GO Annotations indirect mature

microRNAs (15):
- hsa-miR-129-5p
- hsa-miR-149-5p
- hsa-miR-29b-2-5p
- hsa-miR-3148
- hsa-miR-3978
- hsa-miR-4635
- hsa-miR-4699-5p
- hsa-miR-4709-3p
- hsa-miR-5087
- hsa-miR-5579-5p
- hsa-miR-5583-3p
- hsa-miR-6124
- hsa-miR-659-3p
- hsa-miR-8068
- hsa-miR-98-5p
